# SNF1 (AMP-activated serine/threonine-protein kinase catalytic subunit SNF1)

Organism: Saccharomyces cerevisiae
Source: TFLink, small- and large-scale evidence

Targets (4):
BCY1, TPK1, TPK2, TPK3
